GO term: meiotic sister chromatid cohesion
Species: Xenopus tropicalis
Database: Gene Ontology annotations
Description: The cell cycle process in which sister chromatids of a replicated chromosome are joined along the entire length of the chromosome during meiosis.
Identifier: GO:0051177
Parent terms: is a sister chromatid cohesion
Child terms with annotated genes: meiotic sister chromatid cohesion, centromeric (5)
Aspect: biological process
Evidence codes: IBA biological aspect of ancestor

Genes annotated directly: involved in, IBA (4):
- sgo2 (shugoshin 2)
- sgo1 (shugoshin 1)
- rec8 (REC8 meiotic recombination protein)
- ppp2r5c (protein phosphatase 2 regulatory subunit B', gamma)

Further genes annotated to more specific terms (5):
- bub1 (BUB1 mitotic checkpoint serine/threonine kinase)
- bub1b (BUB1B, mitotic checkpoint serine/threonine kinase)
- meikin (meiotic kinetochore factor)
- ppp2r1a (protein phosphatase 2 regulatory subunit A, alpha)
- ppp2r1b (protein phosphatase 2 regulatory subunit A, beta)
